microRNA set: GO0031103 axon regeneration
Species: Mus musculus
Database: miEAA, miRWalk GO mature

microRNAs (16):
- mmu-miR-122-5p
- mmu-miR-124-3p
- mmu-miR-15a-5p
- mmu-miR-16-5p
- mmu-miR-181a-1-3p
- mmu-miR-181a-5p
- mmu-miR-195a-5p
- mmu-miR-210-3p
- mmu-miR-30e-5p
- mmu-miR-340-5p
- mmu-miR-34a-5p
- mmu-miR-34c-5p
- mmu-miR-375-3p
- mmu-miR-449a-5p
- mmu-miR-497a-5p
- mmu-miR-503-5p
